# MP_ABNORMAL_FETAL_CARDIOMYOCYTE_APOPTOSIS

Organism: Mus musculus
Source: MSigDB 2026.2.Mm, Mammalian Phenotype Ontology

change in the timing or the number of fetal cardiomyocytes undergoing programmed cell death

Members (12):
Actc1, Calcrl, Casp8, Hdac2, Hexim1, Myh10, Nos3, Ppp2r5c, Slc8a1, Sos1, Sptbn1, Trim29

Exact source: MP:0011391
